# glycerolipid biosynthetic process

Organism: Arabidopsis thaliana
Source: Gene Ontology annotations
Aspect: biological process
Evidence codes: IEA electronic annotation; IMP mutant phenotype

The chemical reactions and pathways resulting in the formation of glycerolipids, any lipid with a glycerol backbone.

Genes annotated directly (3):
- LPLAT1 (MBOAT (membrane bound O-acyl transferase) family protein): acts upstream of or within, IMP PMID:23150634
- LPLAT2 (MBOAT (membrane bound O-acyl transferase) family protein): acts upstream of or within, IMP PMID:23150634
- GLY1 (NAD-dependent glycerol-3-phosphate dehydrogenase family protein): acts upstream of or within, IMP PMID:9662534

Genes annotated directly: involved in, IEA (12):
- FOP1 (O-acyltransferase (WSD1-like) family protein)
- AT2G38995 (O-acyltransferase (WSD1-like) family protein)
- AT5G12420 (O-acyltransferase (WSD1-like) family protein)
- WSD1 (O-acyltransferase (WSD1-like) family protein)
- AT3G49190 (O-acyltransferase (WSD1-like) family protein)
- AT3G49200 (O-acyltransferase (WSD1-like) family protein)
- AT2G43255 (O-acyltransferase WSD1-like protein)
- AT1G72110 (O-acyltransferase (WSD1-like) family protein)
- AT5G53380 (O-acyltransferase (WSD1-like) family protein)
- AT3G49210 (O-acyltransferase (WSD1-like) family protein)
- AT5G22490 (O-acyltransferase (WSD1-like) family protein)
- AT5G16350 (O-acyltransferase (WSD1-like) family protein)

Further genes annotated to more specific terms (135):
5PTASE11, AAPT1, AAPT2, ARV1, ARV2, AT1G10900, AT1G11880, AT1G13640, AT1G16040, AT1G16560, AT1G17340, AT1G26270, AT1G51040, AT1G53710, AT1G57600, AT1G60890, AT1G61280, AT1G63110, AT1G64460, AT1G73600, AT1G74320, AT2G01690, AT2G22530, AT2G32760, AT2G35680,
AT2G45990, AT2G48030, AT3G01380, AT3G02030, AT3G14205, AT3G21530, AT3G26820, AT3G43220, AT3G45740, AT3G47630, AT3G56600, AT3G57170, AT3G58830, AT3G61680, AT4G09760, AT4G17910, AT4G22305, AT4G24160, AT4G26770, AT4G35530, AT5G14850, AT5G17250, AT5G20840, AT5G21050, AT5G24240,
AT5G35460, AT5G38360, AT5G41120, AT5G41130, AT5G46850, AT5G56610, AT5G62130, AT5G64090, ATPI4K ALPHA, ATS1, ATS2, ATSAC1, CCT1, CCT2, CDS1, CDS2, CDS4, CDS5, CK1, CLS, DGAT2, DGAT3, emb1187, FAB1A, FAB1B,
FAB1C, FAB1D, GPAT1, GPAT2, GPAT3, GPAT5, GPAT7, GPAT8, GPAT9, HB2, LPAT2, LPAT3, LPAT4, LPAT5, LPPepsilon1, LPPepsilon2, LPPgamma, MIPS1, OST1, PDAT, PECT1, PES1, PES2, PGP1, PGPS2,
PI-4KBETA1, PI-4KBETA2, PI4K GAMMA 1, PI4K GAMMA 4, PI4K GAMMA 7, PIP5K1, PIP5K2, PIP5K3, PIP5K4, PIP5K5, PIP5K6, PIP5K9, PIPK10, PIPK11, PIS1, PIS2, PLDP1, PLDP2, PLMT, PMEAMT, PNT1, PSD1, PSD2, PSD3, PSS1,
RBL10, SEC14, SETH1, SETH2, TAG1, TOR, VPS34, VTC4, WRI1, XPL1

Identifier: GO:0045017
Synonyms: glycerolipid anabolism; glycerolipid biosynthesis; glycerolipid formation; glycerolipid synthesis
Parent terms: is a lipid biosynthetic process; is a glycerolipid metabolic process
Child terms with annotated genes: acylglycerol biosynthetic process (33); glycerophospholipid biosynthetic process (116)
